Cell type: Erythroid precursor, Bone marrow
Species: Homo sapiens
Database: CellMarker 2.0
Papers: Systematic analysis of reportedly distinct populations of multipotent bone marrow-derived stem cells reveals a lack of distinction. Tissue engineering 2002 (PMID 12459053) | Expression of CD44 and CD35 during normal and myelodysplastic erythropoiesis. Leukemia research 2015 (PMID 25582385)
Tissue: Bone marrow
Condition: normal

Marker genes (2):
- CR1 (complement C3b/C4b receptor 1 (Knops blood group)): reported as CD35; experiment (PMID 25582385)
- SHMT2 (serine hydroxymethyltransferase 2): experiment (PMID 12459053)
